Phenotype: increased protein localization to cell cortex during vegetative growth
Species: Schizosaccharomyces pombe
Database: PomBase single-locus phenotype annotations
Description: A cell phenotype observed in the vegetative growth phase of the life cycle in which the localization of a protein to the cell cortex is increased.
Identifier: FYPO:0009059
Synonyms: higher protein localization to cell cortex during vegetative growth; increased protein localisation to cell cortex during vegetative growth
Parent terms: is a abnormal protein localization to cell cortex during vegetative growth
Child terms with annotated genes: increased protein localization to cell cortex during mitotic interphase (5)

Genes whose perturbation gives this phenotype (1):
- cdc15 (F-BAR domain protein Cdc15): cdc15-31A (amino_acid_mutation, Not assayed or wild type, microscopy) PMID:36749320

Further genes annotated to more specific terms (4):
shk1, pom1, kin1, pck1
